Gene list: moderate
Species: Homo sapiens
Database: Harmonizome dataset GeneRIF Biological Term Annotations
Set type: biological term
Association: gene-biological term associations from literature-supported statements describing functions of genes
Measurement: association by literature curation

Genes (383):
CLEC12A, ATXN7L3, CD86, GPER1, RELA, CPNE3, TAC3, SLC38A5, CCL21, TP53, MTHFR, VDR, LATS1, CYP2C19, NKX2-1, DEFB1, OTOG, CLDN19, IRGM, TFCP2, ADH1C, BRCA2, CREB1, CDK2AP1, CSF3,
SREBF1, CD151, FPR1, LEPQTL1, ABCA1, ICAM1, HIF1A, HCRT, CD1A, WDR36, SNCG, SLC26A4, CASP1, MT-CO1, LEP, GC, CCR1, ALAS2, IL16, VEGFA, BRAP, IL1B, CYP19A1, HGF, TPO,
SERPINE1, PROCR, POLI, AVPR1A, GSTM1, NPPB, FBN1, TG, CCN4, RELN, EPHB2, GABRA2, IAPP, CTTN, GHRL, RUNX1, MYO6, MLH1, F5, GSTP1, CD28, RAD51D, CAV1, COL1A1, MIR21,
HSD17B1, BBC3, STRC, REN, SSTR5, CYP1B1, SCN9A, OTOGL, TNFRSF11B, RAD51C, IFN1@, CLEC4M, KCNN4, ITGAX, HOXB13, C3, SPP1, FTO, C5AR2, ALOX5, S100A8, LDLR, KRT8, CD4, FKBP10,
ABCB1, OTSC2, SCN5A, G6PD, TUBB3, MIR34C, MDM2, ADAMTS13, TLR4, AKT1, TLR9, SETX, SERPINA3, PARK7, PPARG, TACR1, ACE, ZNF492, UCP3, THEM4, IL2RA, OPRM1, EPO, CYP11B2, FKBP5,
SOD2, PF4, GPX2, SERPINC1, UIMC1, TGFBI, FTL, CYP21A2, GJB2, BNIP3, APC, IRS1, PPARGC1A, CTSK, RCOR3, PCSK9, CALCA, HLA-DRB1, ATM, CCDC38, FOXP1, PRKCA, TGFBR2, AGRP, AR,
TBC1D1, NRG1, FLG, SERPINF1, ERBB4, MMP10, FTSJ1, IL33R, CD83, CHEK2, IER3IP1, IGF1R, CETP, PTPN22, GH1, SZT2, PRKAA2, BLK, OTSC5, F8, DLG3, PDE5A, CCR2, TGFA, COL9A3,
MSL1, DRD4, HSP90AA1, MC2R, FASLG, HBA2, PCA3, IGF1, ITGA1, CDH13, TNFSF8, MECP2, PF4V1, GLUL, PECAM1, MAPK1, PON3, CXCL8, IL17A, F9, TP63, PKD2, CD14, BCHE, MKI67,
PTX3, PRL, ABRAXAS1, FGF21, CCR5, SHC1, CDKN2A, GJB1, GAB1, RARRES2, HSD17B10, TH, BST2, GPBAR1, FAS, GPT, ABCC5, ACTA1, ITGB3, RELB, NOS3, PIGR, CYP1A1, S100A4, FGF23,
DAB2, ERBB2, FLT1, TNNI3, MGMT, S100B, ADORA2A, HRH3, CASR, IL1A, CCND1, TGFB1, COL11A2, STAT1, GRIA3, F2, CFTR, CCN5, CDX2, PTGDS, MYBPC1, CAVIN3, CASP3, SHBG, NOTCH1,
MMP9, CYP2D6, KCNQ4, PLCE1, NOXA1, GJA4, SLC22A17, SMAD4, LCN2, MMP2, PTPN1, NAT2, BRAF, AGT, CASP8, PSEN2, NQO1, ITGA2B, NLRP3, APOA1, HMOX1, LIF, CRP, KCNA5, IL33,
COMT, PKD2L1, PTH, S100A9, DRD2, UCHL1, DCK, LTC4S, ADRB2, LAMB3, FYN, GPC3, KDR, NR3C1, ADIPOQ, ANGPT1, ALDH2, LPL, TFRC, IGHA1, PDLIM1, IDO1, TFAM, HBB, AVP,
SLC6A4, APOC3, BAD, BCL2L11, SCGB1A1, PON1, MAOA, IL7, CHRNA3, CYP2A6, RASSF1, ADM, EGR2, KCNJ6, APP, PRKCZ, CDKN1B, KRAS, TNF, VEGFC, PLN, IDH1, ADA, NES, CNR1,
GATA3, HNF4A, SLC19A1, TRIM5, SLC6A3, SLC2A4, TNNT2, PSIP1, SSTR3, BRCA1, CTNNB1, CTSD, KLK3, WFS1, ATP1A1, IGFBP3, CDC25B, SNAP25, CNR2, BCL2, IL3RA, CD34, GNAS, XRCC1, IL5,
CREM, UGT1A1, APOE, AMACR, UGT1A, ATG16L1, FUT8, GTPBP3, IL10, IGF2BP3, KCNS1, GOT1, CDKN2D, HSPA4, PRKCB, PALB2, CRHR1, ESR1, RAB11A, ERBB3, IL6, MC4R, OPA1, ANGPT2, CHGA,
MMP13, RBP4, XPA, FABP4, BDNF, SSTR1, EGFR, NPM1
